# visceral heterotaxy 5

Organism: Danio rerio
Source: Alliance of Genome Resources disease annotations
Evidence codes: IEA electronic annotation

A visceral heterotaxy that is characterized by complete right-to-left reversal of the position of the major thoracic and abdominal organs and that has material basis in heterozygous mutation in the NODAL gene on chromosome 10q22.

Associated genes (4):
- ndr1 (nodal-related 1): implicated via orthology, IEA based on NODAL (Hsa)
- ndr2 (nodal-related 2): implicated via orthology, IEA based on NODAL (Hsa)
- zic3 (zic family member 3 heterotaxy 1 (odd-paired homolog, Drosophila)): implicated via orthology, IEA based on ZIC3 (Hsa)
- spaw (southpaw): implicated via orthology, IEA based on NODAL (Hsa)

Identifier: DOID:758
Synonyms: complete transposition; HTX5; laterality sequence; NODAL-RELATED CONDITION; situs inversus; situs inversus totalis
Parent terms: is a visceral heterotaxy; is a autosomal dominant disease
